Organism: Candida tropicalis MYA-3404
Source: Gene Ontology annotations
Aspect: molecular function
Evidence codes: IEA electronic annotation

Genes annotated directly (1):
- FPG1 (Fpg1p): enables, IEA

GO term: DNA-(apurinic or apyrimidinic site) endonuclease activity
Catalysis of the cleavage of the C-O-P bond in the AP site created when DNA glycosylase removes a damaged base, involved in the DNA base excision repair pathway (BER).
Identifier: GO:0003906
Synonyms: abasic deoxyendoribonuclease activity; AP deoxyendoribonuclease activity; apurinic deoxyendoribonuclease activity; apurinic/apyrimidinic endodeoxyribonuclease activity; apyrimidinic deoxyendoribonuclease activity; deoxyribonuclease (apurinic or apyrimidinic) activity
Parent terms: is a DNA endonuclease activity
